ZNF680 (zinc finger protein 680)
Homo sapiens, ChEA3 tissue library, osteoblast

Content: genes co-expressed with the factor in samples of this tissue

Co-expressed genes (300):
ZNF254, ZNF625, FSD1L, ARL5A, LCORL, SPATA7, GCFC2, RP11-709A23.2, ZNF43, RP4-597J3.1, LZIC, TAS2R18P, METTL15, SLC2A3P4, ZNF876P, PPP1R26P1, RAD17P2, RP11-33B1.1, NECAB1, VMA21, ZNF138, NPAT, CCNB2P1, GTPBP10, TRDMT1,
LIN7C, H4C1, ZNF85, ZNF586, ZNF543, RP11-697N18.1, VAPA, EID3, BLTP3B, AP004289.1, BMP2KL, BSPRY, PTBP2, TRMT11, H2BC17, RSBN1, H3C1, AKR7L, LIN54, STPG4, CTC-422A18.1, RIC8B, KCNIP4, H3C13, RP11-106D4.3,
RP11-123C21.3, MRPS30, CTD-2540L5.9, PRPF18, RPS15AP6, ZNF563, H1-3, RO60, H2BC14, H3C2, APPL1, NPM1P11, ANKAR, PRELID2, RP11-106E7.1, SLX4IP, TBC1D31, RP3-472M2.2, PGGT1B, C6orf163, MFSD8, RUFY2, TYRO3P, H1-1, ZNF250,
RP11-160A9.3, FABP7, CLPS, BCORP1, EFCAB5, HSPA8P19, ZNF595, CEP120, ANGPTL3, H3C11, MCUB, TSPAN19, SLC25A40, H2AC16, H4C11, RP11-325E14.5, KRR1, RP11-174O3.3, ZNF100, DCP2, RP3-405J10.5, DNAH14, PDK3, H3C3, PIGB,
SPICE1, DPH6, CNTLN, IPMK, MTERF1, ANGEL2, IRAK1BP1, ENPP7P8, ANKRD36B, ZNF487, UBE3D, ATL3, ZNF790, KLF8P1, RP11-2H8.4, RP11-578F21.1, RP11-312B8.2, ZNF782, H2AC12, RPL39P26, GIN1, INTS6, FOXP1, CEP95, REST,
GUSBP1, ZNF654, CEP295, ZNF626, ZNF280D, C3orf49, AP002962.1, ATG5, CEP162, SP3, RPL12P29, CEP44, RP11-437B10.1, CHIC1, RNF168, KIAA1143, TMPRSS11A, RP11-507M3.1, RP11-8L18.2, H3C7, VENTXP5, ZNF721, UTP23, C2orf69, PPP1R2,
MAK, RP1-168P16.3, RAP2A, H2AC13, MRPS21P9, PSMD10P1, H2AC8, ACTG1P17, PDS5B, RP11-551L14.4, ZNF484, ZNF292, RP11-123C21.2, ZNF451, MOB1A, DRC9, CIBAR1, ZNF141, PAFAH1B2, RP1-169K13.3, PIGFP2, RP1-27O5.3, POTEG, PTPN4, MATR3,
PLSCR2, ADAM20, PRDM5, TMEM33, PIAS2, SMAD5, ZNF480, GDAP2, H4C3, RP11-157K17.5, VSTM1, RP11-453N18.1, MAPK9, TFF2, FANCM, ABCA13, ACSM5, RP11-254B13.4, OXNAD1, H4C6, HNRNPRP1, ERN2, EML6, FAM76B, SAMD13,
ALMS1, PMS1, COX6CP14, CTD-2375G15.1, MKRN5P, GCSAML, H2AC14, RP11-648O15.1, H2AC17, PCM1, STAG2, CACYBPP1, ZNF195, ZNF877P, AC005189.6, CTD-2026D20.3, CEP192, DNAI7, CEP70, H2BC3, RP11-330C7.3, KDM4C, SMIM8, FAM135A, SMG1P5,
ZNF121, ACSM2B, PPIL4, ZNF652, CDHR5, CHMP1B2P, RP11-407P15.1, SPAG16, RPS20P20, RP11-697H9.5, RIF1, ITIH1, SUGT1, BLID, LYPLAL1, CEP57, BRWD1, PRDX2P3, SUGT1P3, RLF, BROX, RP11-299L17.1, H3C12, APLF, UGT1A1,
FCGR2A, PHIP, BNIP3P42, CCSAP, RP11-705C15.2, DRD5, CCDC171, AC019070.1, AC006461.2, SYCP3, LRRC19, RPS4XP6, NUP133, RP11-792A8.3, PHF3, RP11-797J4.1, RP11-474L11.5, CCDC83, GID8, RESF1, ZNF564, USP3, CTD-3236F5.1, GTPBP8, ZNF227,
RP1-261D10.1, DENND4A, PPP4R2, PEX13, EPC1, KIAA0825, CEP85L, RPL17P40, SPCS1, RP11-597G23.1, GLRA3, PDE6C, ACAP1, RP11-274J7.3, AFG2A, KATNA1, PATE2, SCAI, GIMAP2, GPR18, RP11-123C21.1, ZNF107, SCGB2B2, CFAP299, TVP23CP1
